Organism: Drosophila melanogaster
Source: Alliance of Genome Resources disease annotations
Evidence codes: IEA electronic annotation

Associated genes (1):
- Nmdar1 (NMDA receptor 1): implicated via orthology, IEA based on GRIN1 (Hsa)

Disease: autosomal dominant neurodevelopmental disorder with or without hyperkinetic movements and seizures
An autosomal dominant intellectual developmental disorder characterized by profound developmental delay, severe intellectual disability with absent speech, muscular hypotonia, and a hyperkinetic movement disorder that has material basis in an autosomal dominant mutation of the GRIN1 gene on chromosome 9q34.3.
Identifier: DOID:0070038
Synonyms: autosomal dominant intellectual developmental disorder 8; autosomal dominant mental retardation 8; autosomal dominant non-syndromic intellectual disability 8; GRIN1-related disorder; MRD8; NDHMSD
Parent terms: is a autosomal dominant intellectual developmental disorder
